Phenotype: Disturbed sensory perception
Species: Homo sapiens
Database: Human Phenotype Ontology gene annotations
Description: Alteration or impairment in the processing or interpretation of sensory information can lead to abnormal perceptions or experiences.
Identifier: HP:0010524
Synonyms: Agnosia
Parent terms: is a Disturbed perception with a stimulus
Child terms with annotated genes: Finger agnosia (6); Prosopagnosia (1); Visual agnosia (8); Tactile agnosia (2)

Genes with this phenotype in their diseases (23):
- APOE (apolipoprotein E): Alzheimer disease 3 (OMIM:607822, occasional)
- ATM (ATM serine/threonine kinase): Familial colorectal cancer Type X (ORPHA:440437, occasional)
- BMPR1A (bone morphogenetic protein receptor type 1A): Familial colorectal cancer Type X (ORPHA:440437, occasional)
- BRCA2 (BRCA2 DNA repair associated): Familial colorectal cancer Type X (ORPHA:440437, occasional)
- CHEK2 (checkpoint kinase 2): Familial colorectal cancer Type X (ORPHA:440437, occasional)
- EPCAM (epithelial cell adhesion molecule): Lynch syndrome (ORPHA:144, occasional)
- KRAS (KRas proto-oncogene, GTPase): Lynch syndrome (ORPHA:144, occasional)
- MLH1 (mutL homolog 1): Lynch syndrome (ORPHA:144, occasional)
- MSH2 (mutS homolog 2): Lynch syndrome (ORPHA:144, occasional)
- MSH6 (mutS homolog 6): Lynch syndrome (ORPHA:144, occasional)
- MUTYH (mutY DNA glycosylase): Familial colorectal cancer Type X (ORPHA:440437, occasional)
- NPAT (nuclear protein, coactivator of histone transcription): Familial colorectal cancer Type X (ORPHA:440437, occasional)
- PIK3CA (phosphatidylinositol-4,5-bisphosphate 3-kinase catalytic subunit alpha): Lynch syndrome (ORPHA:144, occasional)
- PMS1 (PMS1 homolog 1, mismatch repair system component): Lynch syndrome (ORPHA:144, occasional)
- PMS2 (PMS1 homolog 2, mismatch repair system component): Lynch syndrome (ORPHA:144, occasional)
- POLD1 (DNA polymerase delta 1, catalytic subunit): Familial colorectal cancer Type X (ORPHA:440437, occasional)
- POLE (DNA polymerase epsilon, catalytic subunit): Familial colorectal cancer Type X (ORPHA:440437, occasional)
- PSEN1 (presenilin 1): Alzheimer disease 3 (OMIM:607822, occasional)
- RPS20 (ribosomal protein S20): Familial colorectal cancer Type X (ORPHA:440437, occasional)
- SEMA4A (semaphorin 4A): Familial colorectal cancer Type X (ORPHA:440437, occasional)
- TGFBR2 (transforming growth factor beta receptor 2): Lynch syndrome (ORPHA:144, occasional)
- TREM2 (triggering receptor expressed on myeloid cells 2): polycystic lipomembranous osteodysplasia with sclerosing leukoencephalopathy 2 (OMIM:618193); Nasu-Hakola disease (ORPHA:2770, frequent); polycystic lipomembranous osteodysplasia with sclerosing leukoencephalopathy 1 (OMIM:221770)
- TYROBP (transmembrane immune signaling adaptor TYROBP): Nasu-Hakola disease (ORPHA:2770, frequent); polycystic lipomembranous osteodysplasia with sclerosing leukoencephalopathy 1 (OMIM:221770)

Genes in whose patients this phenotype was looked for and not seen (1):
- COQ7 (coenzyme Q7, hydroxylase): autosomal recessive distal hereditary motor neuronopathy 9 (OMIM:620402, 0/6)

Further genes annotated to more specific terms (12):
- CHMP2B (charged multivesicular body protein 2B)
- MAPT (microtubule associated protein tau)
- TOMM40 (translocase of outer mitochondrial membrane 40)
- PSEN2 (presenilin 2)
- TMEM106B (transmembrane protein 106B)
- APP (amyloid beta precursor protein)
- ABCD1 (ATP binding cassette subfamily D member 1)
- CEP85L (centrosomal protein 85L)
- SORL1 (sortilin related receptor 1)
- EPRS1 (glutamyl-prolyl-tRNA synthetase 1)
- GRN (granulin precursor)
- ATP6AP2 (ATPase H+ transporting accessory protein 2)
